Interleukin-10 (IL10)
Therapeutic Target Database, clinical trial target

Gene: IL10
Synonyms: IL-10; Cytokine synthesis inhibitory factor; CSIF
Class: Cytokine: interleukin
Function: Mechanistically, IL10 binds to its heterotetrameric receptor comprising IL10RA and IL10RB leading to JAK1 and STAT2-mediated phosphorylation of STAT3. In turn, STAT3 translocates to the nucleus where it drives expression of anti-inflammatory mediators. Targets antigen-presenting cells (APCs) such as macrophages and monocytes and inhibits their release of pro-inflammatory cytokines including granulocyte-macrophage colony-stimulating factor /GM-CSF, granulocyte colony-stimulating factor/G-CSF, IL-1 alpha, IL-1 beta, IL-6, IL-8 and TNF-alpha. Interferes also with antigen presentation by reducing the expression of MHC-class II and co-stimulatory molecules, thereby inhibiting their ability to induce T cell activation. In addition, controls the inflammatory response of macrophages by reprogramming essential metabolic pathways including mTOR signaling. Major immune regulatory cytokine that acts on many cells of the immune system where it has profound anti-inflammatory functions, limiting excessive tissue disruption caused by inflammation.

Drugs by highest clinical status
Phase 3: AM0010 (modulator)
Phase 2: Ilodecakin (modulator); F-8-IL-10 fusion protein (modulator); XT-150
Phase 1/2: AG019
Investigative: Ankinara (activator)
